Relations of Homo sapiens GCOM1 in curated interaction databases, through Pathway Commons

GCOM1 interacts with SHMT2 (BioGRID) [PMID 22658674].